# Nystagmus (part 1 of 4)

Organism: Homo sapiens
Source: Human Phenotype Ontology gene annotations

Rhythmic, involuntary oscillations of one or both eyes related to abnormality in fixation, conjugate gaze, or vestibular mechanisms.

Genes with this phenotype in their diseases (1041):
- FANCA: Fanconi anemia (ORPHA:84, occasional)
- MMACHC: Methylmalonic acidemia with homocystinuria, type cblC (ORPHA:79282, frequent); methylmalonic aciduria and homocystinuria type cblC (OMIM:277400)
- NSD2: Wolf-Hirschhorn syndrome (OMIM:194190, frequent); Wolf-Hirschhorn syndrome (ORPHA:280, occasional)
- NSUN3: combined oxidative phosphorylation deficiency 48 (OMIM:619012, 1/1)
- PROK2: Kallmann syndrome (ORPHA:478, occasional)
- WDR35: Cranioectodermal dysplasia (ORPHA:1515, occasional)
- NDUFA11: Isolated complex I deficiency (ORPHA:2609, very frequent); mitochondrial complex I deficiency, nuclear type 14 (OMIM:618236, 1/7)
- FANCM: Fanconi anemia (ORPHA:84, occasional)
- IFT54: Senior-Loken syndrome 9 (OMIM:616629, 2/8)
- MN1: CEBALID syndrome (OMIM:618774)
- PHF21A: Potocki-Shaffer syndrome (ORPHA:52022, frequent)
- RHO: Retinitis pigmentosa (ORPHA:791, very frequent)
- KCNAB2: 1p36 deletion syndrome (ORPHA:1606, occasional)
- COL11A1: Marshall syndrome (ORPHA:560, occasional)
- UBE2T: Fanconi anemia (ORPHA:84, occasional)
- NHEJ1: Microphthalmia/Coloboma 13 (OMIM:620968, 4/4)
- LAMA1: ataxia - intellectual disability - oculomotor apraxia - cerebellar cysts syndrome (OMIM:615960); Ataxia-intellectual disability-oculomotor apraxia-cerebellar cysts syndrome (ORPHA:370022, occasional)
- FBXO22: Tayoun-Maawali syndrome (OMIM:621184, 1/13)
- NDUFA6: Isolated complex I deficiency (ORPHA:2609, very frequent)
- NIPBL: Cornelia de Lange syndrome 1 (OMIM:122470); Cornelia de Lange syndrome (ORPHA:199, occasional)
- SLC24A5 (solute carrier family 24 member 5): oculocutaneous albinism type 6 (OMIM:113750, 1/1); Oculocutaneous albinism type 6 (ORPHA:370097, very frequent)
- PRPH2: Cone rod dystrophy (ORPHA:1872, occasional); Retinitis pigmentosa (ORPHA:791, very frequent); Severe early-childhood-onset retinal dystrophy (ORPHA:364055, frequent); 1 more
- FGF12: Non-specific early-onset epileptic encephalopathy (ORPHA:442835, occasional)
- B9D2: Isolated Joubert syndrome (ORPHA:475, frequent)
- HRAS: Costello syndrome (ORPHA:3071, frequent)
- ELOVL4: spinocerebellar ataxia type 34 (OMIM:133190, 7/7); Spinocerebellar ataxia type 34 (ORPHA:1955, very frequent)
- ADSL: adenylosuccinate lyase deficiency (OMIM:103050)
- WDR11: intellectual developmental disorder, autosomal recessive 78 (OMIM:620237, 1/6); Kallmann syndrome (ORPHA:478, occasional)
- SLC4A11: Congenital hereditary endothelial dystrophy type II (ORPHA:293603, occasional); Corneal dystrophy-perceptive deafness syndrome (ORPHA:1490, frequent)
- NDUFAF4: Isolated complex I deficiency (ORPHA:2609, very frequent); mitochondrial complex I deficiency, nuclear type 15 (OMIM:618237, 5/5)
- CELF2: Non-specific early-onset epileptic encephalopathy (ORPHA:442835, occasional); developmental and epileptic encephalopathy 97 (OMIM:619561, 1/5)
- CARS1: Trichothiodystrophy (ORPHA:33364, occasional)
- FOCAD: liver disease, severe congenital (OMIM:619991, 1/14)
- MTFMT: combined oxidative phosphorylation defect type 15 (OMIM:614947, occasional)
- SKI: 1p36 deletion syndrome (ORPHA:1606, occasional)
- NDUFS7: Isolated complex I deficiency (ORPHA:2609, very frequent)
- APC: Cenani-Lenz syndrome (ORPHA:3258, occasional)
- ALG13: ALG13-CDG (ORPHA:324422, occasional)
- ALMS1: Severe early-childhood-onset retinal dystrophy (ORPHA:364055, frequent); Alström syndrome (ORPHA:64, very frequent); Leber congenital amaurosis (ORPHA:65, frequent); 1 more
- HPDL (4-hydroxyphenylpyruvate dioxygenase like): neurodevelopmental disorder with progressive spasticity and brain white matter abnormalities (OMIM:619026, 2/12)
- SCN2A: Alternating hemiplegia of childhood (ORPHA:2131, frequent); episodic ataxia, type 9 (OMIM:618924, 1/1)
- PEX11B: Infantile Refsum disease (ORPHA:772, frequent); Neonatal adrenoleukodystrophy (ORPHA:44, very frequent); peroxisome biogenesis disorder 14B (OMIM:614920, 1/1); 1 more
- PRPF4: Retinitis pigmentosa (ORPHA:791, very frequent)
- ADD3 (adducin 3): cerebral palsy, spastic quadriplegic, 3 (OMIM:617008)
- PRKD1: congenital heart defects and ectodermal dysplasia (OMIM:617364, 1/3)
- BRIP1: Fanconi anemia (ORPHA:84, occasional)
- GNB5: GNB5-related intellectual disability-cardiac arrhythmia syndrome (ORPHA:542306, frequent); Lodder-Merla syndrome, type 1, with impaired intellectual development and cardiac arrhythmia (OMIM:617173, 6/7); language delay and attention deficit-hyperactivity disorder/cognitive impairment with or without cardiac arrhythmia (OMIM:617182, 6/7)
- IPO8: VISS syndrome (OMIM:619472, 1/9)
- DHRS3: craniosynostosis-scoliosis syndrome (OMIM:621499, 1/1)
- GFAP: Alexander disease type II (ORPHA:363722, frequent)
- TUB: Retinitis pigmentosa (ORPHA:791, very frequent)
- PROM1: Cone rod dystrophy (ORPHA:1872, occasional); Retinitis pigmentosa (ORPHA:791, very frequent); retinitis pigmentosa 41 (OMIM:612095, 5/6)
- EBP (EBP cholestenol delta-isomerase): X-linked chondrodysplasia punctata 2 (OMIM:302960)
- NOTCH3: autosomal recessive cerebral arteriopathy with subcortical infarcts and leukoencephalopathy 1 (OMIM:621295, 1/1)
- PLP1: Spastic paraplegia type 2 (ORPHA:99015, occasional); Pelizaeus-Merzbacher spectrum disorder (OMIM:312080, 7/8); hereditary spastic paraplegia 2 (OMIM:312920, 10/11); 5 more
- HLA-B: Giant cell arteritis (ORPHA:397, occasional)
- PRDX1: methylmalonic aciduria and homocystinuria type cblC (OMIM:277400)
- SAMHD1: Aicardi-Goutières syndrome (ORPHA:51, occasional)
- TINF2: Revesz syndrome (OMIM:268130)
- ABHD12: PHARC syndrome (OMIM:612674)
- GAN (gigaxonin): giant axonal neuropathy 1 (OMIM:256850)
- RAB28: Cone rod dystrophy (ORPHA:1872, occasional)
- TACR3: Kallmann syndrome (ORPHA:478, occasional)
- SLC7A14: Retinitis pigmentosa (ORPHA:791, very frequent)
- VPS41: spinocerebellar ataxia, autosomal recessive 29 (OMIM:619389, 5/8)
- RNU6-1: Retinitis pigmentosa (ORPHA:791, very frequent)
- ATP1A3: Alternating hemiplegia of childhood (ORPHA:2131, frequent); Non-specific early-onset epileptic encephalopathy (ORPHA:442835, occasional); cerebellar ataxia-areflexia-pes cavus-optic atrophy-sensorineural hearing loss syndrome (OMIM:601338, 7/10); 1 more
- CFAP418: Cone rod dystrophy (ORPHA:1872, occasional); Bardet-Biedl syndrome (ORPHA:110, frequent); Retinitis pigmentosa (ORPHA:791, very frequent)
- PMP22: Roussy-Lévy syndrome (ORPHA:3115, frequent); Charcot-Marie-Tooth disease type 3 (OMIM:145900, occasional)
- FXN: Friedreich ataxia 1 (OMIM:229300); Friedreich ataxia (ORPHA:95, frequent); Friedreich ataxia 2 (OMIM:601992)
- NDP: exudative vitreoretinopathy 2, X-linked (OMIM:305390, occasional); Norrie disease (ORPHA:649, frequent)
- AHDC1: AHDC1-related intellectual disability - obstructive sleep apnea - mild dysmorphism syndrome (OMIM:615829, 3/3)
- HID1: developmental and epileptic encephalopathy 105 with hypopituitarism (OMIM:619983, 2/6)
- FANCC: Fanconi anemia (ORPHA:84, occasional)
- NTRK2: developmental and epileptic encephalopathy, 58 (OMIM:617830, 2/4); Non-specific early-onset epileptic encephalopathy (ORPHA:442835, occasional)
- TRPM1: congenital stationary night blindness 1C (OMIM:613216, 4/6)
- RNU4ATAC: Lowry-Wood syndrome (ORPHA:1824, frequent); Lowry-Wood syndrome (OMIM:226960, 2/2)
- OGT: intellectual developmental disorder, X-linked 106 (OMIM:300997, 1/2)
- ARNT2: Septo-optic dysplasia spectrum (ORPHA:3157, frequent)
- NDUFA1: mitochondrial complex I deficiency, nuclear type 12 (OMIM:301020, 1/2); Isolated complex I deficiency (ORPHA:2609, very frequent)
- ATN1: Dentatorubral pallidoluysian atrophy (ORPHA:101, frequent)
- SLC25A24: Gorlin-Chaudhry-Moss syndrome (ORPHA:2095, very frequent)
- TARS1: Trichothiodystrophy (ORPHA:33364, occasional)
- DNM1: Non-specific early-onset epileptic encephalopathy (ORPHA:442835, occasional); developmental and epileptic encephalopathy, 31B (OMIM:620352, 1/1)
- TCTN1: Isolated Joubert syndrome (ORPHA:475, frequent)
- MAK (male germ cell associated kinase): Retinitis pigmentosa (ORPHA:791, very frequent)
- ATP5F1A: mitochondrial complex V (ATP synthase) deficiency, nuclear type 4B (OMIM:615228, 2/2); Isolated ATP synthase deficiency (ORPHA:254913, occasional)
- AFG2A: microcephaly-intellectual disability-sensorineural hearing loss-epilepsy-abnormal muscle tone syndrome (OMIM:616577, 3/13)
- NR6A1: oculovertebral syndrome (OMIM:621277, 2/2)
- OTX2: Severe early-childhood-onset retinal dystrophy (ORPHA:364055, frequent); Septo-optic dysplasia spectrum (ORPHA:3157, frequent); syndromic microphthalmia type 5 (OMIM:610125, 1/1); 1 more
- ERCC2: trichothiodystrophy 1, photosensitive (OMIM:601675); Trichothiodystrophy (ORPHA:33364, occasional); Xeroderma pigmentosum-Cockayne syndrome complex (ORPHA:220295, very frequent)
- NAGA: alpha-N-acetylgalactosaminidase deficiency type 1 (OMIM:609241); Alpha-N-acetylgalactosaminidase deficiency type 1 (ORPHA:79279, frequent)
- MT-ND1: Isolated complex I deficiency (ORPHA:2609, very frequent); Mitochondrial DNA-associated Leigh syndrome (ORPHA:255210, occasional)
- NDUFS1: Isolated complex I deficiency (ORPHA:2609, very frequent); mitochondrial complex I deficiency, nuclear type 5 (OMIM:618226, 1/3)
- PRPS1: Arts syndrome (OMIM:301835); Lethal ataxia with deafness and optic atrophy (ORPHA:1187, frequent)
- WDR19 (WD repeat domain 19): Cranioectodermal dysplasia (ORPHA:1515, occasional)
- RHOA: ectodermal dysplasia with facial dysmorphism and acral, ocular, and brain anomalies (OMIM:618727, 1/7)
- NKX6-2: spastic ataxia 8, autosomal recessive, with hypomyelinating leukodystrophy (OMIM:617560, 14/14); NKX6-2-related autosomal recessive hypomyelinating leukodystrophy (ORPHA:527497, very frequent)
- POLR1A (RNA polymerase I subunit A): leukodystrophy, hypomyelinating, 27 (OMIM:620675, 2/4)
- FSCN2: Retinitis pigmentosa (ORPHA:791, very frequent)
- CPLANE1 (ciliogenesis and planar polarity effector complex subunit 1): orofaciodigital syndrome type 6 (OMIM:277170); Orofaciodigital syndrome type 6 (ORPHA:2754, frequent); Isolated Joubert syndrome (ORPHA:475, frequent)
- DNAJC12: hyperphenylalaninemia due to DNAJC12 deficiency (OMIM:617384, 1/6)
- KCNH5: Non-specific early-onset epileptic encephalopathy (ORPHA:442835, occasional)
- SPTLC2: Juvenile amyotrophic lateral sclerosis (ORPHA:300605, occasional)
- NDUFB10: Isolated complex I deficiency (ORPHA:2609, very frequent)
- NPHP1: Joubert syndrome with renal defect (ORPHA:220497, frequent); Bardet-Biedl syndrome (ORPHA:110, frequent); Joubert syndrome with renal defect (OMIM:609583, 1/2)
- IDH3A (isocitrate dehydrogenase (NAD(+)) 3 catalytic subunit alpha): Retinitis pigmentosa (ORPHA:791, very frequent)
- HNRNPR: neurodevelopmental disorder with dysmorphic facies and skeletal and brain abnormalities (OMIM:620073, 1/4)
- KATNIP: Joubert syndrome 26 (OMIM:616784); Isolated Joubert syndrome (ORPHA:475, frequent)
- UBA5 (ubiquitin like modifier activating enzyme 5): Non-specific early-onset epileptic encephalopathy (ORPHA:442835, occasional)
- ELFN1: Dursun-Ozgul neurodevelopmental syndrome (OMIM:621344, 2/8)
- MTR: methylcobalamin deficiency type cblG (OMIM:250940, 5/13)
- STX16: Pseudohypoparathyroidism type 1B (ORPHA:94089, frequent)
- EYS: Retinitis pigmentosa (ORPHA:791, very frequent)
- SPOUT1: neurodevelopmental disorder with poor growth, seizures, and brain abnormalities (OMIM:621154, 2/7)
- AARS2: leukoencephalopathy, progressive, with ovarian failure (OMIM:615889, 3/6)
- CFAP20: Retinitis pigmentosa (ORPHA:791, very frequent)
- EPG5: neurodevelopmental disorder with parkinsonism or other movement abnormalities (OMIM:621506, 5/11); Vici syndrome (ORPHA:1493, frequent); Vici syndrome (OMIM:242840, 10/27)
- HYLS1: Isolated Joubert syndrome (ORPHA:475, frequent)
- ZFYVE26: hereditary spastic paraplegia 15 (OMIM:270700, 4/10); Kjellin syndrome (ORPHA:100996, frequent)
- HECW2: neurodevelopmental disorder with hypotonia, seizures, and absent language (OMIM:617268)
- GALC: Krabbe disease (OMIM:245200)
- SLC25A46: neuropathy, hereditary motor and sensory, type 6B (OMIM:616505, 1/6); Pontocerebellar hypoplasia type 1 (ORPHA:2254, frequent)
- BRD4: Cornelia de Lange syndrome (ORPHA:199, occasional)
- KIAA0753: Orofaciodigital syndrome type 6 (ORPHA:2754, frequent); Isolated Joubert syndrome (ORPHA:475, frequent)
- PHF6: Borjeson-Forssman-Lehmann syndrome (ORPHA:127, occasional); Borjeson-Forssman-Lehmann syndrome (OMIM:301900)
- USP7: Hao-Fountain syndrome due to 16p13.2 microdeletion (ORPHA:500055, occasional)
- TRIP13: mosaic variegated aneuploidy syndrome 3 (OMIM:617598, 1/6)
- JKAMP: neurodevelopmental disorder with seizures and impaired intellectual and language development (OMIM:621533, 1/1)
- MYO5A: Neuroectodermal melanolysosomal disease (ORPHA:33445, occasional); Griscelli syndrome type 1 (ORPHA:79476, very frequent)
- MOCS2: sulfite oxidase deficiency due to molybdenum cofactor deficiency type B1 (OMIM:252160, 1/1)
- PPIB: Autosomal dominant optic atrophy, classic form (ORPHA:98673, very rare)
- RLBP1: Retinitis pigmentosa (ORPHA:791, very frequent)
- CNKSR2: Non-specific early-onset epileptic encephalopathy (ORPHA:442835, occasional)
- TARDBP (TAR DNA binding protein): Juvenile amyotrophic lateral sclerosis (ORPHA:300605, occasional)
- ALG2: congenital disorder of glycosylation, type Ii (OMIM:607906, 1/1)
- FANCD2: Fanconi anemia (ORPHA:84, occasional)
- GALNT2: congenital disorder of glycosylation, type iit (OMIM:618885, 1/7)
- BBS1: Bardet-Biedl syndrome 1 (OMIM:209900, 11/11); Bardet-Biedl syndrome (ORPHA:110, frequent); Retinitis pigmentosa (ORPHA:791, very frequent)
- PIGG: Wolf-Hirschhorn syndrome (ORPHA:280, occasional)
- IARS2: Leigh syndrome (ORPHA:506, occasional); cataract-growth hormone deficiency-sensory neuropathy-sensorineural hearing loss-skeletal dysplasia syndrome (OMIM:616007, 1/1)
- UNC13A: neurodevelopmental disorder with speech delay, movement abnormalities, and seizures (OMIM:621456, 1/1)
- RP9: Retinitis pigmentosa (ORPHA:791, very frequent)
- FSD1L: Cone rod dystrophy (ORPHA:1872, occasional); Retinitis pigmentosa (ORPHA:791, very frequent)
- ADAMTSL4: Isolated ectopia lentis (ORPHA:1885, occasional)
- NDUFB3: Isolated complex I deficiency (ORPHA:2609, very frequent)
- COQ8B: Retinitis pigmentosa (ORPHA:791, very frequent)
- LRRC7 (leucine rich repeat containing 7): autosomal dominant intellectual developmental disorder 77 (OMIM:621415, 3/3)
- KMT2B: Dystonia 28 (ORPHA:589618, occasional); intellectual developmental disorder, autosomal dominant 68 (OMIM:619934, 1/1)
- DDB1: White-Kernohan syndrome (OMIM:619426, 1/8)
- HUWE1: intellectual developmental disorder, X-linked, syndromic, Turner type (OMIM:309590)
- OPA1 (OPA1 mitochondrial dynamin like GTPase): mitochondrial DNA depletion syndrome 14 (OMIM:621481, 1/2); Behr syndrome (OMIM:210000); Autosomal dominant optic atrophy, classic form (ORPHA:98673, very rare)
- UBQLN2: Juvenile amyotrophic lateral sclerosis (ORPHA:300605, occasional)
- HGSNAT: Retinitis pigmentosa (ORPHA:791, very frequent)
- ERCC6: Cockayne syndrome type 2 (OMIM:133540); Cockayne syndrome type 3 (ORPHA:90324, occasional); Cockayne syndrome type 1 (ORPHA:90321, occasional); 2 more
- CHKA: neurodevelopmental disorder with microcephaly, movement abnormalities, and seizures (OMIM:620023, 3/6)
- FOXE3: cataract 34 multiple types (OMIM:612968); Peters anomaly (ORPHA:708, very rare); congenital primary aphakia (OMIM:610256)
- FBN1: Isolated ectopia lentis (ORPHA:1885, occasional)
- PRDM13: cerebellar dysfunction, impaired intellectual development, and hypogonadotropic hypogonadism (OMIM:619761, 1/3); pontocerebellar hypoplasia, IIA 17 (OMIM:619909, 1/6)
- KANK1: cerebral palsy, spastic quadriplegic, 2 (OMIM:612900)
- CLCN3: neurodevelopmental disorder with hypotonia and brain abnormalities (OMIM:619512, 1/9); neurodevelopmental disorder with seizures and brain abnormalities (OMIM:619517, 2/2)
- TOGARAM1: Isolated Joubert syndrome (ORPHA:475, frequent)
- MAD2L2: Fanconi anemia (ORPHA:84, occasional)
- SUFU: Isolated Joubert syndrome (ORPHA:475, frequent); Joubert syndrome 32 (OMIM:617757, 2/4)
- TUBGCP4: microcephaly and chorioretinopathy 3 (OMIM:616335); Autosomal recessive chorioretinopathy-microcephaly syndrome (ORPHA:2518, frequent)
- NANS: spondyloepimetaphyseal dysplasia, Genevieve type (OMIM:610442)
- ZFX: intellectual developmental disorder, X-linked, syndromic 37 (OMIM:301118, 1/1)
- OPHN1: intellectual developmental disorder, X-linked, syndromic, Billuart type (OMIM:300486)
- GJA1: Oculodentodigital dysplasia (ORPHA:2710, occasional)
- TMEM138 (transmembrane protein 138): Joubert syndrome with oculorenal defect (ORPHA:2318, frequent)
- SORD: Juvenile amyotrophic lateral sclerosis (ORPHA:300605, occasional)
- LMBRD2: developmental delay with variable neurologic and brain abnormalities (OMIM:619694, 1/10)
- SDHAF1: Isolated succinate-CoQ reductase deficiency (ORPHA:3208, very rare)
- SLC13A5: Non-specific early-onset epileptic encephalopathy (ORPHA:442835, occasional)
- PEX2: Infantile Refsum disease (ORPHA:772, frequent); Neonatal adrenoleukodystrophy (ORPHA:44, very frequent); peroxisome biogenesis disorder 5B (OMIM:614867); 1 more
- RFX7: intellectual developmental disorder, autosomal dominant 71, with behavioral abnormalities (OMIM:620330, 1/14)
- CYP27A1: Cerebrotendinous xanthomatosis (ORPHA:909, frequent)
- IMPG1: Retinitis pigmentosa (ORPHA:791, very frequent)
- CYFIP2: Non-specific early-onset epileptic encephalopathy (ORPHA:442835, occasional)
- AARS1: developmental and epileptic encephalopathy, 29 (OMIM:616339, 1/3); Non-specific early-onset epileptic encephalopathy (ORPHA:442835, occasional); Trichothiodystrophy (ORPHA:33364, occasional)
- KIF11: microcephaly with or without chorioretinopathy, lymphedema, or impaired intellectual development (OMIM:152950)
- GTF2H5: Trichothiodystrophy (ORPHA:33364, occasional)
- SLX4: Fanconi anemia (ORPHA:84, occasional)
- MYO9A (myosin IXA): myasthenic syndrome, congenital, 24, presynaptic (OMIM:618198)
- CYP1B1: Peters anomaly (ORPHA:708, very rare)
- PTPN11: Noonan syndrome (ORPHA:648, occasional)
- INPP4A: neurodevelopmental disorder with growth impairment, quadriparesis, and poor or absent speech (OMIM:621354, 3/3)
- ACO2: infantile cerebellar-retinal degeneration (OMIM:614559, 5/8)
- GNB1: intellectual developmental disorder, autosomal dominant 42 (OMIM:616973, 3/13); Global developmental delay-neuro-ophthalmological abnormalities-seizures-intellectual disability syndrome (ORPHA:488613, occasional)
- ABHD5: Dorfman-Chanarin disease (OMIM:275630); Neutral lipid storage disease with ichthyosis (ORPHA:98907, frequent)
- TUBGCP6: Autosomal recessive chorioretinopathy-microcephaly syndrome (ORPHA:2518, frequent); microcephaly and chorioretinopathy 1 (OMIM:251270, occasional)
- NAV3: neurodevelopmental disorder with poor or absent speech, dysmorphic facies, and behavioral abnormalities (OMIM:621182, 1/1)
- FAAP100: Fanconi anemia (ORPHA:84, occasional)
- ATXN1: Spinocerebellar ataxia type 1 (ORPHA:98755, occasional); spinocerebellar ataxia type 1 (OMIM:164400)
- ATXN10: Spinocerebellar ataxia type 10 (ORPHA:98761, frequent); spinocerebellar ataxia type 10 (OMIM:603516)
- NOP56: spinocerebellar ataxia type 36 (OMIM:614153, 14/14)
- BLOC1S3 (biogenesis of lysosomal organelles complex 1 subunit 3): Hermansky-Pudlak syndrome 8 (OMIM:614077, 1/6)
- RPE65: Retinitis pigmentosa (ORPHA:791, very frequent); Severe early-childhood-onset retinal dystrophy (ORPHA:364055, frequent); Leber congenital amaurosis (ORPHA:65, frequent); 2 more
- DKK1: Arnold-Chiari malformation type I (ORPHA:268882, frequent)
- HIBCH (3-hydroxyisobutyryl-CoA hydrolase): Neurodegeneration due to 3-hydroxyisobutyryl-CoA hydrolase deficiency (ORPHA:88639, frequent); 3-hydroxyisobutyryl-CoA hydrolase deficiency (OMIM:250620, 1/1)
- SPTAN1: spastic paraplegia 91, autosomal dominant, with or without cerebellar ataxia (OMIM:620538, 1/1); DEVELOPMENTAL DELAY WITH OR WITHOUT EPILEPSY (OMIM:620540, 2/16)
- AGBL5: Retinitis pigmentosa (ORPHA:791, very frequent)
- TUBB4B: Leber congenital amaurosis (ORPHA:65, frequent); Leber congenital amaurosis with early-onset deafness (OMIM:617879, 2/6)
- ERCC4: Fanconi anemia (ORPHA:84, occasional); Cockayne syndrome type 1 (ORPHA:90321, occasional); xeroderma pigmentosum group F (OMIM:278760, occasional); 1 more
- RTN4IP1: optic atrophy 10 with or without ataxia, impaired intellectual development, and seizures (OMIM:616732, 2/6)
- MT-TV: Mitochondrial DNA-associated Leigh syndrome (ORPHA:255210, occasional)
- NDUFS3: Isolated complex I deficiency (ORPHA:2609, very frequent)
- VRK1: Pontocerebellar hypoplasia type 1 (ORPHA:2254, frequent)
- LRAT: Retinitis pigmentosa (ORPHA:791, very frequent); Severe early-childhood-onset retinal dystrophy (ORPHA:364055, frequent); Leber congenital amaurosis (ORPHA:65, frequent); 1 more
- RIMS1: Cone rod dystrophy (ORPHA:1872, occasional)
- PRDM16: 1p36 deletion syndrome (ORPHA:1606, occasional)
- GTPBP2: Jaberi-Elahi syndrome (OMIM:617988, 1/1)
- CEP120 (centrosomal protein 120): Joubert syndrome with ocular anomaly (ORPHA:220493, frequent); Isolated Joubert syndrome (ORPHA:475, frequent); Joubert syndrome 31 (OMIM:617761, 1/4)
- MAP2K2: cardiofaciocutaneous syndrome 4 (OMIM:615280, 1/1); cardiofaciocutaneous syndrome 1 (OMIM:115150, 5/17); Cardiofaciocutaneous syndrome (ORPHA:1340, frequent)
- ZNF513: Retinitis pigmentosa (ORPHA:791, very frequent)
- CILK1: Cranioectodermal dysplasia 6 (OMIM:621337, 1/5)
- ALX4 (ALX homeobox 4): Frontonasal dysplasia-alopecia-genital anomalies syndrome (ORPHA:228390, very frequent); Potocki-Shaffer syndrome (ORPHA:52022, frequent)
- GRIA4: neurodevelopmental disorder with or without seizures and gait abnormalities (OMIM:617864, 1/5)
- RUBCN: Autosomal recessive cerebellar ataxia-epilepsy-intellectual disability syndrome due to RUBCN deficiency (ORPHA:404499, occasional); autosomal recessive spinocerebellar ataxia 15 (OMIM:615705, 1/3)
- OSTM1: autosomal recessive osteopetrosis 5 (OMIM:259720, 1/3); Autosomal recessive malignant osteopetrosis (ORPHA:667, very frequent)
- TAF2: microcephaly-thin corpus callosum-intellectual disability syndrome (OMIM:615599, 1/4)
- PAX6: Microphthalmia/Coloboma 12 (OMIM:120200); aniridia 1 (OMIM:106210, 8/10); Morning glory disc anomaly (ORPHA:35737, occasional); 6 more
- NDUFS8: Isolated complex I deficiency (ORPHA:2609, very frequent); mitochondrial complex I deficiency, nuclear type 2 (OMIM:618222)
- ATP2B3: X-linked progressive cerebellar ataxia (OMIM:302500)
- THOC2: intellectual developmental disorder, X-linked, syndromic, Kumar type (OMIM:300957, 2/38); X-linked intellectual disability-short stature-overweight syndrome (ORPHA:457240, occasional)
- NEFL: Charcot-Marie-Tooth disease dominant intermediate G (OMIM:617882)
- REPS1: neurodegeneration with brain iron accumulation 7 (OMIM:617916, 1/2)
- PNPT1: Combined oxidative phosphorylation defect type 13 (ORPHA:319514, frequent); spinocerebellar ataxia type 25 (OMIM:608703, 7/11); Spinocerebellar ataxia type 25 (ORPHA:101111, frequent); 1 more
- PIGU: glycosylphosphatidylinositol biosynthesis defect 21 (OMIM:618590, 2/5)
- PURA (purine rich element binding protein A): PURA-related severe neonatal hypotonia-seizures-encephalopathy syndrome due to a point mutation (OMIM:616158, 4/11)
- RAD21 (RAD21 cohesin complex component): Cornelia de Lange syndrome (ORPHA:199, occasional)
- POU4F1: Non-progressive cerebellar ataxia with intellectual disability (ORPHA:314647); ataxia, intention tremor, and hypotonia syndrome, childhood-onset (OMIM:619352, 1/4)
- TCIRG1: autosomal recessive osteopetrosis 1 (OMIM:259700); Autosomal recessive malignant osteopetrosis (ORPHA:667, very frequent); Dysosteosclerosis (ORPHA:1782, very frequent)
- BEST1: Retinitis pigmentosa (ORPHA:791, very frequent); autosomal dominant vitreoretinochoroidopathy (OMIM:193220)
- DBR1: Trichothiodystrophy (ORPHA:33364, occasional)
- PDE6C: cone dystrophy 4 (OMIM:613093, 7/7)
- TNFSF11: autosomal recessive osteopetrosis 2 (OMIM:259710, 2/6); Autosomal recessive malignant osteopetrosis (ORPHA:667, very frequent)
- CLCN7 (Cl-/H+ antiporter 7): Autosomal recessive malignant osteopetrosis (ORPHA:667, very frequent)
- CRYAA: cataract 9 multiple types (OMIM:604219); Cataract-microcornea syndrome (ORPHA:1377, occasional)
- SCAPER: Bardet-Biedl syndrome (ORPHA:110, frequent); Retinitis pigmentosa (ORPHA:791, very frequent)
- IBA57: Multiple mitochondrial dysfunctions syndrome type 3 (ORPHA:363424, occasional); multiple mitochondrial dysfunctions syndrome 3 (OMIM:615330)
- PBX1: Renal hypoplasia, bilateral (ORPHA:97362, occasional)
- CAMK2B: intellectual developmental disorder, autosomal dominant 54 (OMIM:617799, 1/10)
- ATCAY: Cayman type cerebellar ataxia (OMIM:601238); Cerebellar ataxia, Cayman type (ORPHA:94122, frequent)
- RAD51C: Fanconi anemia (ORPHA:84, occasional)
- HCN1: Non-specific early-onset epileptic encephalopathy (ORPHA:442835, occasional)
- SLC25A4: Congenital cataract-hypertrophic cardiomyopathy-mitochondrial myopathy syndrome (ORPHA:1369, very frequent)
- ARHGEF18: Retinitis pigmentosa (ORPHA:791, very frequent)
- DCC: Horizontal gaze palsy with progressive scoliosis (ORPHA:2744, frequent); Kallmann syndrome (ORPHA:478, occasional)
- HMBS: LEUKOENCEPHALOPATHY, PORPHYRIA-RELATED (OMIM:620711, 2/2)
- DPAGT1: DPAGT1-congenital disorder of glycosylation (OMIM:608093); DPAGT1-CDG (ORPHA:86309, occasional)
- SDCCAG8: Bardet-Biedl syndrome (ORPHA:110, frequent)
- TRIM44: Isolated aniridia (ORPHA:250923, very frequent)
- PDE6D: Orofaciodigital syndrome type 6 (ORPHA:2754, frequent); Isolated Joubert syndrome (ORPHA:475, frequent)
- ARID1B: Coffin-Siris syndrome 1 (OMIM:135900)
- DOLK: DK1-congenital disorder of glycosylation (OMIM:610768, 1/4)
- ISCA2: multiple mitochondrial dysfunctions syndrome 4 (OMIM:616370); Multiple mitochondrial dysfunctions syndrome type 4 (ORPHA:457406, frequent)
- VPS33A: mucopolysaccharidosis-plus syndrome (OMIM:617303, 1/5); Mucopolysaccharidosis-like syndrome with congenital heart defects and hematopoietic disorders (ORPHA:505248, occasional)
- RASA2: Noonan syndrome (ORPHA:648, occasional)
- OPN1LW: Cone rod dystrophy (ORPHA:1872, occasional); Blue cone monochromatism (ORPHA:16, frequent); blue cone monochromacy (OMIM:303700, frequent)
- MAL: leukodystrophy, hypomyelinating, 28 (OMIM:620978, 2/2)
- SPRED2: Noonan syndrome (ORPHA:648, occasional)
- ATXN2: Spinocerebellar ataxia type 2 (ORPHA:98756, frequent)
- CSF1R: brain abnormalities, neurodegeneration, and dysosteosclerosis (OMIM:618476, 1/4)
- CP: Aceruloplasminemia (ORPHA:48818, occasional)
- EPRS1: leukodystrophy, hypomyelinating, 15 (OMIM:617951, 2/4)
- CCDC141: Kallmann syndrome (ORPHA:478, occasional)
- PALB2: Fanconi anemia (ORPHA:84, occasional)
- TLCD3B: Cone rod dystrophy (ORPHA:1872, occasional)
- KIF7: Orofaciodigital syndrome type 6 (ORPHA:2754, frequent); acrocallosal syndrome (OMIM:200990, occasional)
- OCA2: Oculocutaneous albinism type 2 (ORPHA:79432, frequent); oculocutaneous albinism type 2 (OMIM:203200)

Identifier: HP:0000639
Synonyms: Involuntary, rapid, rhythmic eye movements
Parent terms: is a Abnormal involuntary eye movements
Child terms with annotated genes: Gaze-evoked nystagmus (56); Horizontal nystagmus (131); Nystagmus-induced head nodding (19); Rotary nystagmus (26); Congenital nystagmus (25); Vestibular nystagmus (1); Vertical nystagmus (25); Pendular nystagmus (46); Convergence-retraction nystagmus (1); Divergence nystagmus (1)
